MET (MET proto-oncogene, receptor tyrosine kinase)
Homo sapiens, KEA3, ARCHS4.coexp library

Content: genes co-expressed with the kinase across public RNA-seq samples

Co-expressed genes (300):
ABCC1 ABCC2 ABCC3 ACTN4 ADAM15 ADAM9 ADGRG6 AGRN AHNAK2 AHR AJUBA AKAP12 AKR1B10 AKR1C1 AKR1C3 ALCAM ALDH1A3 AMIGO2 AMOTL2 ANKRD52 ANLN ANO6 ANXA2 ANXA3 ANXA8
ANXA8L1 AP1S1 AP2B1 APLP2 ARHGAP29 ARHGEF28 ARHGEF34P ARHGEF5 ASPH ATP13A3 ATP2A2 B3GNT3 B4GALT5 BACE2 BAIAP2L1 BCAR3 BCL9L BLTP2 BMAL2 BPNT2 CANX CAPN2 CAST CAV1 CAV2
CAVIN1 CCND1 CCT5 CCT6A CD109 CD151 CD2AP CD59 CDC42BPB CDCP1 CDH3 CEP55 CERS2 CHST3 CLTC CLUH CNOT12 COL17A1 COL7A1 CPD CRIM1 CTNNA1 CTNNAL1 CTNND1 DAG1
DCBLD2 DPY19L1 DSG2 DVL1 DYNC1H1 ECT2 EHF EIF3B EIF4G1 EPHA2 EPS8 EPS8L2 ERRFI1 ESYT2 ETF1 EXT1 EXT2 EZR F2RL1 FAM120A FAM3C FAM3C2P FAT1 FERMT1 FGFBP1
FLII FLNA FLNB FNDC3B FOSL1 FOXM1 FRMD6 FZD6 G6PD GALNT2 GALNT3 GANAB GCLC GCLM GCN1 GIPC1 GJB3 GNG12 GPD2 GPR107 GPR39 GPR87 GPRC5A GSR HAS3
HDGF HDLBP HKDC1 IARS2 ICMT INF2 IPO7 IQGAP1 IQGAP3 IRAK1 IRS1 ITGA2 ITGA3 ITGA6 ITGAV ITGB1 ITGB4 ITGB6 ITPR3 ITPRID2 ITPRIPL2 JAG1 JPT2 KDELR2 KIF5B
KIRREL1 KITLG KLF5 KPNB1 KRT7 KTN1 LAMA3 LAMA5 LAMB1 LAMB3 LAMC1 LAMC2 LASP1 LGALS3BP LIMA1 LMAN1 LMNA LMNB2 LMO7 LRP5 LRPPRC LRRC59 LRRC8A MAL2 MALL
ME1 MGAT4B MLEC MPRIP MPZL2 MST1R MTFR1 MYH9 MYO1B MYO1C MYO1E MYOF NACC1 NCEH1 NCKAP1 NFE2L1 NHSL3 NIBAN2 NPC1 NPLOC4 NRP1 NSUN2 NT5E NTN4 OSMR
P4HB PDIA4 PFKP PHLDA1 PHLDB2 PIP5K1A PKM PKP3 PLAU PLCB3 PLCD3 PLEC PLEK2 PLOD2 PLOD3 PLXNA1 PLXNB2 POFUT1 PPP1R14B PRKDC PTGR1 PTPN11 PTPN14 PTPRK PVR
PXN PYGB RACGAP1 RAD23B RAI14 RPS6KA4 RRBP1 S100A10 S100A16 S100A3 S100A6 SACK1H SDC4 SEC61A1 SELENOI SEMA3C SEMA4B SEPTIN10 SERINC2 SERPINB5 SETD7 SGMS2 SH2D4A SH3BP4 SHB
SHC1 SLC38A2 SLC4A2 SLC7A11 SLC7A5 SLK SMAD3 SMG5 SMURF1 SPATS2L SPR SPTBN1 SQSTM1 SRXN1 STEAP3 STIP1 TARS1 TEAD1 TES TGFA TINAGL1 TJP2 TKT TM4SF1 TM9SF3
TMOD3 TNFRSF10B TNFRSF12A TNFRSF21 TNPO1 TNS4 TPD52L2 TPM4 TPX2 TRAM1 TRIM16 TRIO TRIP12 TRNP1 TWF1 TXNRD1 UBE2H UBE3C UGDH UHMK1 WWC1 YKT6 ZBTB45P2 ZDHHC5 ZFP91
